Disease: sitosterolemia 2
Species: Mus musculus
Database: Alliance of Genome Resources disease annotations
Description: A sitosterolemia that has material basis in homozygous or compound heterozygous mutation in the ABCG5 gene on chromosome 2p21.
Identifier: DOID:0060983
Synonyms: ABCG5-related condition; STSL2
Parent terms: is a sitosterolemia
Evidence codes: IEA electronic annotation

Associated genes (1):
- Abcg5 (ATP binding cassette subfamily G member 5): implicated via orthology, IEA based on ABCG5 (Hsa)
